# Cholesteatoma

Organism: Homo sapiens
Source: Enrichr library Rare Diseases GeneRIF ARCHS4 Predictions
Set type: genes associated with a disease
Resource: https://www.ncbi.nlm.nih.gov/gene/about-generif

Genes (200):
PIM3 AQP9 SERPINB8 SLC43A2 IGF2R ARAP1 TLR2 AP5B1 GAA FOSL2 TLR4 ANXA11 S100A11 C5AR1 SNX9 GPR84 THEMIS2 CD163 TGOLN2 TLN1 TRIM25 ZDHHC5 SBNO2 ELL TMEM127
MCL1 FURIN IFNGR2 RAB7B CEBPB MVP ZNF710 MAPKAPK2 LITAF ARHGEF11 CTSA N4BP1 IER3 LACTB GRINA LGALS9 CTSZ CXCL16 RXRA SPHK1 CD68 EFHD2 IL1B TNFRSF14 NUCB1
TBC1D2 PICALM SLC6A6 ACSL1 SIGLEC1 ZC3H12A SUSD6 TPP1 SQOR SLC15A3 TICAM1 CD4 PRKCD SDF4 TAP1 VASP CTSS IFI30 STXBP2 NFKB1 CHMP4B STAT6 RIPK1 BCL3 ICAM1
OSCAR LIPN MGAT1 CAPG KCNQ1 TLR8 PNPLA6 CXCL3 LAPTM5 PIK3AP1 MSC SPI1 APOBR STX11 CCR1 GM2A ADGRE2 EMILIN2 GNS PPP1R18 SECTM1 C1QC IL13RA1 CTSH FBRS
MAN2B1 MMP14 EHD1 NFKB2 NINJ1 LILRB4 PFKFB3 LYN CYBB HCK RAB5C STK40 PLEKHM2 RPS6KA1 ISY1-RAB43 TCIRG1 VDR CD14 RAPGEF1 IRAK2 LRP10 TYMP PLEKHO2 ACP5 HCAR2
PPARD RNF19B NCF2 RELB CREG1 WDR1 PSAP MAP2K3 TBC1D2B ATP13A3 PTAFR MOB3C PACSIN2 HELZ2 TNFAIP2 OGFR PIK3R5 TNIP1 GBP2 CCRL2 UNC93B1 PLAUR DRAM1 LHFPL2 PTGS2
CCR5 SPSB1 PPIF GRN GNAI2 CHPF2 TOM1 SCPEP1 NAMPT NFE2L2 EHBP1L1 TFE3 TNFRSF1B CSF1R ITGAX CTSD C3AR1 ELF4 RAB35 NIBAN2 SIRPA NPL MYH9 ABCD1 MMP19
TMBIM1 FCER1G HEXB FCGRT GAK CTSB CASP5 DSE CHST15 TYROBP TNFRSF1A PILRA AMPD3 LILRB3 METRNL LILRB2 SOCS3 SIGLEC9 LAMP1 NOD2 HLA-A RAB20 MYO9B ARHGAP31 SRC
